Gene set: ppp3cc
Species: Homo sapiens
Database: Harmonizome dataset GeneRIF Biological Term Annotations
Description: protein phosphatase 3, catalytic subunit, gamma isozyme. Calcineurin is a calcium-dependent, calmodulin-stimulated protein phosphatase involved in the downstream regulation of dopaminergic signal transduction. Calcineurin is composed of a regulatory subunit and a catalytic subunit. The protein encoded by this gene represents one of the regulatory subunits that has been found for calcineurin. Three transcript variants encoding different isoforms have been found for this gene. [provided by RefSeq, Sep 2011] (NCBI Entrez Gene Database, 5533)
Set type: biological term
Association: gene-biological term associations from literature-supported statements describing functions of genes
Measurement: association by literature curation

Genes (4):
DAO, DTNBP1, PPP3CC, ITPKC
